Curated Gene Ontology annotations of one organism
Evidence codes: ISS sequence or structural similarity

host cell cytoplasm (cellular component, GO:0030430)
- E4 (Protein E4): located in, ISS
- E6 (Protein E6): located in, ISS

host cell nucleus (cellular component, GO:0042025)
- E4: located in, ISS
- P0DOD3 (Protein E8^E2C): located in, ISS
- E6: located in, ISS

Organism: Human papillomavirus 5
